microRNA set: GO0072593 reactive oxygen species metabolic process
Species: Homo sapiens
Database: miEAA, miRWalk GO mature

microRNAs (76):
hsa-let-7a-5p, hsa-let-7f-2-3p, hsa-miR-1-3p, hsa-miR-101-3p, hsa-miR-103a-3p, hsa-miR-106b-5p, hsa-miR-122-5p, hsa-miR-124-3p, hsa-miR-125a-5p, hsa-miR-125b-5p, hsa-miR-136-5p, hsa-miR-143-3p, hsa-miR-145-5p, hsa-miR-146b-3p, hsa-miR-148a-3p, hsa-miR-148b-3p, hsa-miR-150-5p, hsa-miR-153-3p, hsa-miR-155-5p, hsa-miR-15a-5p, hsa-miR-15b-5p, hsa-miR-16-5p, hsa-miR-17-5p, hsa-miR-181a-5p, hsa-miR-181b-5p,
hsa-miR-181c-5p, hsa-miR-181d-5p, hsa-miR-182-5p, hsa-miR-185-5p, hsa-mir-186, hsa-miR-186-5p, hsa-miR-18a-3p, hsa-miR-18a-5p, hsa-miR-192-5p, hsa-miR-193b-3p, hsa-miR-195-5p, hsa-miR-196b-5p, hsa-miR-19a-3p, hsa-miR-19b-3p, hsa-miR-200b-3p, hsa-miR-200c-3p, hsa-miR-204-5p, hsa-miR-205-5p, hsa-miR-20a-5p, hsa-miR-21-5p, hsa-miR-215-5p, hsa-miR-221-3p, hsa-miR-23b-3p, hsa-miR-24-2-5p, hsa-miR-26a-5p,
hsa-miR-26b-5p, hsa-miR-296-5p, hsa-miR-29a-3p, hsa-miR-29b-3p, hsa-miR-29c-3p, hsa-miR-30a-3p, hsa-miR-324-3p, hsa-miR-324-5p, hsa-miR-331-3p, hsa-miR-335-5p, hsa-miR-34a-5p, hsa-miR-34b-3p, hsa-miR-34b-5p, hsa-miR-34c-5p, hsa-miR-365a-3p, hsa-miR-375-3p, hsa-miR-423-5p, hsa-miR-429, hsa-miR-449a, hsa-miR-451a, hsa-miR-484, hsa-miR-615-3p, hsa-miR-630, hsa-miR-7-5p, hsa-miR-96-5p,
hsa-miR-98-5p
